Organism: Rattus norvegicus
Source: Rat Genome Database disease ontology annotations
Evidence codes: ISO sequence orthology; ISS sequence or structural similarity

Genes annotated directly (3):
- Arhgap29 (Rho GTPase activating protein 29): ISO from ClinVar PMID:25741868
- Grhl3 (grainyhead-like transcription factor 3): ISO from ClinVar PMID:25741868
- Satb2 (SATB homeobox 2): ISO from ClinVar PMID:25533962; ISS from MouseDO

Disease: isolated cleft palate
A cleft palate seen as an isolated malformation, distinct from cleft lip with or without cleft palate.
Identifier: DOID:0110213
Synonyms: isolated cleft palate, and mental retardation
Parent terms: is a intellectual disability; is a cleft palate
